Set: glucosamine-containing compound catabolic process
Species: Homo sapiens
Database: Harmonizome dataset GO Biological Process Annotations 2015
Description: The chemical reactions and pathways resulting in the breakdown of glucosamine-containing compounds (glucosamines). (Gene Ontology, GO_1901072)
Link: http://amigo.geneontology.org/amigo/term/GO:1901072
Set type: biological process

Genes (8):
CHI3L1, OVGP1, CHID1, CHIT1, CTBS, GNPDA1, CHIA, CHI3L2
